Thickened Calvaria
Homo sapiens, Harmonizome dataset DisGeNET Gene-Phenotype Associations

The presence of an abnormally thick calvaria. (Human Phenotype Ontology, HP_0002684)

Link: https://www.disgenet.org/browser/0/1/0/C1858452
Set type: phenotype
Association: gene-phenotype associations curated from genetic association studies
Measurement: genetic association by data aggregation from genome-wide association and other genetic association studies

Genes (27):
RPS6KA3 ERCC8 TNFRSF11B GNAS AMER1 DYM ERCC6 SFRP4 CDH11 AGA SLC17A5 LRP5 MAN2B1 HPGD TMEM67 SGMS2 POLR3A SMAD4 PHF6 GNPTAB FLNA PLEKHM1 NONO RUNX2 COL11A1
AP1S2 PTDSS1
